Phenotype: abnormal corpus callosum size
Species: Mus musculus
Database: Mouse Genome Informatics, Mammalian Phenotype annotations of single-gene genotypes
Description: deviation from the average range of corpus callosum size compared to normal
Identifier: MP:0020573
Parent terms: is a abnormal corpus callosum morphology
Child terms with annotated genes: decreased corpus callosum size (51); increased corpus callosum size (4)

Genes whose perturbation gives this phenotype (1):
- Iqsec2 (IQ motif and Sec7 domain 2): Iqsec2<em1Csbg>/Iqsec2<+> PMID:31439632

Further genes annotated to more specific terms (55):
- Aff3 (AF4/FMR2 family, member 3)
- Akt3 (Akt serine/threonine kinase 3)
- Ank2 (ankyrin 2, brain)
- Ap4e1 (adaptor-related protein complex AP-4, epsilon 1)
- App (amyloid beta precursor protein)
- Arhgap5 (Rho GTPase activating protein 5)
- Arid1b (AT-rich interaction domain 1B)
- Cdk5r1 (cyclin dependent kinase 5, regulatory subunit 1)
- ckr (chakragati)
- Clip2 (CAP-GLY domain containing linker protein 2)
- Ctnnb1 (catenin beta 1)
- Cul3 (cullin 3)
- Draxin (dorsal inhibitory axon guidance protein)
- Eif4h (eukaryotic translation initiation factor 4H)
- Emx2 (empty spiracles homeobox 2)
- Fyn (Fyn proto-oncogene, Src family tyrosine kinase)
- Fzd3 (frizzled class receptor 3)
- Gfap (glial fibrillary acidic protein)
- Hfe (homeostatic iron regulator)
- hy1 (hydrocephalus 1)
- Kcnq2 (potassium voltage-gated channel, subfamily Q, member 2)
- Kif3b (kinesin family member 3B)
- Kptn (kaptin)
- Map1b (microtubule-associated protein 1B)
- Map3k12 (mitogen-activated protein kinase kinase kinase 12)
- Mast1 (microtubule associated serine/threonine kinase 1)
- Mycbp2 (MYC binding protein 2, E3 ubiquitin protein ligase)
- Myt1l (myelin transcription factor 1-like)
- Nipbl (NIPBL cohesin loading factor)
- Npc1 (NPC intracellular cholesterol transporter 1)
- Pdzd8 (PDZ domain containing 8)
- Pfdn1 (prefoldin 1)
- Plaa (phospholipase A2, activating protein)
- Ppm1l (protein phosphatase 1 (formerly 2C)-like)
- Pycr2 (pyrroline-5-carboxylate reductase family, member 2)
- Robo1 (roundabout guidance receptor 1)
- Rpgrip1l (Rpgrip1-like)
- Shtn1 (shootin 1)
- Slc12a6 (solute carrier family 12, member 6)
- Slc33a1 (solute carrier family 33 (acetyl-CoA transporter), member 1)
- Sox2 (SRY (sex determining region Y)-box 2)
- Spock3 (sparc/osteonectin, cwcv and kazal-like domains proteoglycan 3)
- Suz12 (SUZ12 polycomb repressive complex 2 subunit)
- Svbp (small vasohibin binding protein)
- Thoc2 (THO complex 2)
- tmgc6
- tmm
- Trappc9 (trafficking protein particle complex 9)
- Trim67 (tripartite motif-containing 67)
- Trim9 (tripartite motif-containing 9)
- Ulk4 (unc-51-like kinase 4)
- Usp14 (ubiquitin specific peptidase 14)
- Wasf1 (WASP family, member 1)
- Zdhhc9 (zinc finger, DHHC domain containing 9)
- Zic2 (zinc finger protein of the cerebellum 2)
